# regulation of necroptotic process

Organism: Bos taurus
Source: Gene Ontology annotations
Aspect: biological process
Evidence codes: IBA biological aspect of ancestor; IEA electronic annotation

Any process that modulates the rate, frequency or extent of a necroptotic process, a necrotic cell death process that results from the activation of endogenous cellular processes, such as signaling involving death domain receptors or Toll-like receptors.

Genes annotated directly (1):
- SPATA2 (spermatogenesis associated 2): involved in, IBA; IEA

Genes annotated directly: involved in, IEA (4):
- BIRC3 (baculoviral IAP repeat containing 3)
- RIPK1 (receptor interacting serine/threonine kinase 1)
- BIRC2 (baculoviral IAP repeat containing 2)
- CFLAR (CASP8 and FADD like apoptosis regulator)

Further genes annotated to more specific terms (6):
CASP6, MUTYH, PARP1, CASP8, ADPRS, RIPK3

Identifier: GO:0060544
Parent terms: is a regulation of programmed necrotic cell death
Regulates: regulates necroptotic process
Child terms with annotated genes: positive regulation of necroptotic process (4); negative regulation of necroptotic process (4)
